TTF1 (transcription termination factor 1)
Homo sapiens, ChEA3 tissue library, adipose

Content: genes co-expressed with the factor in samples of this tissue

Co-expressed genes (300):
SLU7, METTL14, UFL1, THAP12, TSN, DDX1, CEP57, PCNP, SACM1L, BNIP2, AIDA, UBXN4, RYK, TMEM167B, CMPK1, DYNC1I2, SREK1IP1, CEP120, PLEKHF2, TRMT13, RFXAP, FBXL3, USP1, TAF9B, SNRNP48,
WBP4, ZNF25, SEC62, BRCC3, SMNDC1, C11orf58, URI1, CLDND1, FBXO3, SSB, RABL3, NUP54, SMARCE1, CHMP2B, LRRCC1, TOMM20, ZFAND1, MIMS2, SERINC1, ANKRD49, UPF3B, ZBTB14, KTN1, PPP2R5C, H2AZ2,
FYTTD1, TSLIG3B, CCDC121, TDP2, CREBL2, LRRC40, RNF170, VAMP3, NUDT21, GABPA, IQCB1, PTGES3, GPBP1, SMC3, USP12, HBP1, PHF10, ARHGAP19, DEK, ACBD5, MORF4L1, RPP30, TTC33, ZNF350, ACTR6,
ETAA1, ST13, USPL1, TBC1D15, CNOT8, DYNLT3, CDV3, UBA2, ZMYND11, BCAP29, LMBRD1, ATG4C, AKAP7, UBL3, SERINC3, MFSD8, SEPTIN2, LEPROT, SGCB, RNF146, ZRANB2, NR2C1, ESF1, GIPC2, EMC2,
PCMTD1, ZBTB33, FBXO4, MEAF6, CCDC25, ERCC5, FANCL, HPF1, PPP1CC, SEC63, CCNG2, FAM8A1, DORIP1, ZNF24, LSM14A, FHIP2A, NCBP2, TAF7, TTC32, EXOSC9, ZDHHC17, POLR3F, CGGBP1, TRAPPC6B, CCDC112,
CHMP3, ODR4, PCMTD2, ZNF230, DHX40, SEPTIN10, CEBPG, SRP9, ZDHHC6, CAPZA2, HMGB1, DSN1, SUCLG2, SEPSECS, TSNAX, SPIN1, ZBTB26, AP1S2, NXT2, PSMC6, SNX5, EEF1AKMT2, OTUD6B, PRKAR1A, DCUN1D4,
DYNC1LI2, GOLGA7, RMDN1, TRMT1L, RHOQ, ABRAXAS2, ANAPC4, OXR1, ARLN, SLC25A40, CCDC50, AC069282.6, SAXO6, CPNE3, XPA, SCFD1, LAMTOR3, ATG14, METTL18, CASD1, RAP1B, IFNAR1, NFYB, DDX59, KBTBD3,
CRBN, DDHD2, STX7, ZNF204P, SCP2, RAB33B, ABCA11P, TM9SF3, COIL, CSDE1, EIF4E3, SENP6, HSF2, LIG4, NDUFA5, PLSCR4, POLI, VAMP7, KCTD18, CAV1, AP3M2, FAR1, CHURC1, UBA5, CTSO,
NUDT12, KRR1, CWC27, IKZF5, UBR7, NEK7, HMGN4, FAM133B, LZTFL1, CUL4A, SETD3, PPP6C, ADH5, MTNAP1, PLPBP, ZNF501, VPS4B, RBM3, DDX42, RAD17, CD46, TMEM50B, REEP5, CCDC82, ZCCHC10,
PSIP1, SYPL1, HSDL1, TIA1, MARCHF7, UCHL5, PPP3R1, EAPP, TMEM168, FEZ2, ARHGAP42, CD2AP, RFC1, SRSF8, CERT1, HNMT, MRFAP1L1, YTHDC1, SASS6, VPS26A, ZNF181, RPL22, RBM22, NAPEPLD, METTL4,
GGNBP2, CD164, BMI1, PNRC2, PIGC, DNAJC8, KRCC1, RNF13, C4orf33, PYROXD1, POLR2M, GPR160, SELENOP, PJA2, SKAP2, GLOD4, PPP2R3C, PRKAA1, HNRNPH3, ADGRL4, ZNF10, KATNBL1, HSD17B11, DARS1, FAM107B,
IGIP, ZNF326, RPA1, UGP2, TUBE1, ANKRA2, USP14, CEP44, G2E3, MARCHF5, AZI2, IMPACT, SAP30L, RDX, CCDC174, STX12, MAP3K7, FMO4, FAM20B, MED7, TMA16, SH3YL1, TMEM126B, KAT2B, ZBTB1
